# astral microtubule

Organism: Saccharomyces cerevisiae S288C
Source: Gene Ontology annotations
Aspect: cellular component
Evidence codes: IDA direct assay; IEA electronic annotation; IMP mutant phenotype

Any of the spindle microtubules that radiate in all directions from the spindle poles and are thought to contribute to the forces that separate the poles and position them in relation to the rest of the cell.

Genes annotated directly (3):
- CIN8 (kinesin motor protein CIN8): located in, IMP PMID:19041752
- DYN1 (dynein heavy chain): located in, IDA PMID:16580990; IEA
- FIN1 (Fin1p): located in, IDA PMID:17173039

Further genes annotated to more specific terms (2):
- SPC72 (gamma-tubulin complex subunit SPC72)
- KIP3 (tubulin-dependent ATPase KIP3)

Identifier: GO:0000235
Parent terms: is a spindle microtubule; is a cytoplasmic microtubule; part of aster
Child terms with annotated genes: mitotic spindle astral microtubule (2)
